Organism: Homo sapiens
Source: Harmonizome dataset HMDB Metabolites of Enzymes
Set type: metabolite
Association: protein-metabolite associations by manual literature curation
Measurement: association by literature curation

Genes (34):
MGLL, APOA1, APOB, LPL, LIPC, PNPLA4, SLC27A1, CD36, PLB1, MOGAT1, CES1, CPT2, LIPF, PNLIPRP1, DGAT1, CPT1B, PNLIP, APOA5, CEL, MTTP, APOC3, LIPG, DGAT2, CETP, LIPE,
LIPA, CPT1A, APOA4, PNLIPRP2, MOGAT3, PNPLA3, MOGAT2, P4HB, APOE

Gene set: TG(22:4(7Z,10Z,13Z,16Z)/18:0/22:5(4Z,7Z,10Z,13Z,16Z))
Link: http://www.hmdb.ca/metabolites/HMDB54668
